Multiple pluripotent progenitor cell, Bone marrow
Mus musculus, CellMarker 2.0

Papers: Dissecting Immune Circuits by Linking CRISPR-Pooled Screens with Single-Cell RNA-Seq. Cell 2016 (PMID 27984734)
Tissue: Bone marrow
Condition: normal

Marker genes (11):
- Cd19 (CD19 antigen): experiment (PMID 27984734)
- Ly76 (lymphocyte antigen 76): experiment (PMID 27984734)
- Ptprc (protein tyrosine phosphatase receptor type C): reported as B220; experiment (PMID 27984734)
- Itgam (integrin alpha M): experiment (PMID 27984734)
- Cd4 (CD4 antigen): experiment (PMID 27984734)
- Gsr (glutathione reductase): reported as Gr-1; experiment (PMID 27984734)
- Cas9: experiment (PMID 27984734)
- Ly6a (lymphocyte antigen 6 family member A): reported as Sca-1; experiment (PMID 27984734)
- CD8: experiment (PMID 27984734)
- Cd3e (CD3 antigen, epsilon polypeptide): reported as CD3; experiment (PMID 27984734)
- Kit (Kit proto-oncogene receptor tyrosine kinase): experiment (PMID 27984734)
